# regulation of hormone metabolic process

Organism: Homo sapiens
Source: Gene Ontology annotations
Aspect: biological process
Evidence codes: IDA direct assay; IGI genetic interaction

Any process that modulates the frequency, rate or extent of the chemical reactions and pathways involving any hormone.

Genes annotated directly (2):
- TCF7L2 (transcription factor 7 like 2): involved in, IDA PMID:15525634
- GNB3 (G protein subunit beta 3): involved in, IGI with UniProtKB:Q61011 (has input INS; has input LEP) PMID:29206867

Further genes annotated to more specific terms (33):
BMP6 AKR1C3 MC2R STUB1 GATA3 FFAR3 HPN PRMT3 POR ARNT BMP5 H6PD BMP2 ADM RDH10 PAX8 WNT4 REST DKK3 EGR1 HIF1A GAL DUOX2 POMC DAB2
DUOXA1 DUOXA2 STC2 DUOX1 NR5A2 DGKQ SLCO1C1 CLCN2

Identifier: GO:0032350
Synonyms: regulation of hormone metabolism
Parent terms: is a regulation of hormone levels; is a regulation of metabolic process
Regulates: regulates hormone metabolic process
Child terms with annotated genes: regulation of glucocorticoid metabolic process (12); regulation of aldosterone metabolic process (8); negative regulation of hormone metabolic process (7); positive regulation of hormone metabolic process (16); regulation of hormone biosynthetic process (20); regulation of retinoic acid biosynthetic process (3); regulation of thyroid hormone generation (8)
